Phenotype: abnormal cribriform plate morphology
Species: Mus musculus
Database: Mouse Genome Informatics, Mammalian Phenotype annotations of single-gene genotypes
Description: any structural anomaly of the sieve-like structure located between the anterior cranial fossa and the nasal cavity; it is a part of the ethmoid bone and supports the olfactory bulb, which lies in the olfactory fossa; it is perforated by foramina for the passage of the olfactory nerves and the anterior ethmoidal nerves to the upper part of the nasal septum, the latter of those to the superior nasal concha
Identifier: MP:0030304
Synonyms: abnormal cribriform plate of ethmoid bone morphology; abnormal ethmoid bone cribriform plate morphology; abnormal ethmoid bone lamina cribrosa morphology; abnormal horizontal lamina of ethmoid bone morphology; abnormal horizontal plate of ethmoid bone morphology; abnormal lamina cribrosa ossis ethmoidalis morphology
Parent terms: is a abnormal ethmoid bone morphology
Child terms with annotated genes: small cribriform plate (1)

Genes whose perturbation gives this phenotype (1):
- Zeb1 (zinc finger E-box binding homeobox 1): Zeb1<Tw>/Zeb1<Tw> PMID:11776395

Further genes annotated to more specific terms (1):
Gsc
